Organism: Homo sapiens
Source: Harmonizome dataset HMDB Metabolites of Enzymes
Set type: metabolite
Association: protein-metabolite associations by manual literature curation
Measurement: association by literature curation

Genes (34):
- APOA1 (apolipoprotein A1)
- APOA4 (apolipoprotein A4)
- APOA5 (apolipoprotein A5)
- APOB (apolipoprotein B)
- APOC3 (apolipoprotein C3)
- APOE (apolipoprotein E)
- CD36 (CD36 molecule (CD36 blood group))
- CEL (carboxyl ester lipase)
- CES1 (carboxylesterase 1)
- CETP (cholesteryl ester transfer protein)
- CPT1A (carnitine palmitoyltransferase 1A)
- CPT1B (carnitine palmitoyltransferase 1B)
- CPT2 (carnitine palmitoyltransferase 2)
- DGAT1 (diacylglycerol O-acyltransferase 1)
- DGAT2 (diacylglycerol O-acyltransferase 2)
- LIPA (lipase A, lysosomal acid type)
- LIPC (lipase C, hepatic type)
- LIPE (lipase E, hormone sensitive type)
- LIPF (lipase F, gastric type)
- LIPG (lipase G, endothelial type)
- LPL (lipoprotein lipase)
- MGLL (monoglyceride lipase)
- MOGAT1 (monoacylglycerol O-acyltransferase 1)
- MOGAT2 (monoacylglycerol O-acyltransferase 2)
- MOGAT3 (monoacylglycerol O-acyltransferase 3)
- MTTP (microsomal triglyceride transfer protein)
- P4HB (prolyl 4-hydroxylase subunit beta)
- PLB1 (phospholipase B1)
- PNLIP (pancreatic lipase)
- PNLIPRP1 (pancreatic lipase related protein 1)
- PNLIPRP2 (pancreatic lipase related protein 2 (gene/pseudogene))
- PNPLA3 (patatin like domain 3, 1-acylglycerol-3-phosphate O-acyltransferase)
- PNPLA4 (patatin like domain 4, phospholipase and triacylglycerol lipase)
- SLC27A1 (solute carrier family 27 member 1)

Gene list: TG(20:2n6/18:1(9Z)/18:3(9Z,12Z,15Z))
Link: http://www.hmdb.ca/metabolites/HMDB53400
